Relations of Homo sapiens FAM117B in MSigDB transcription factor motif sets, through Pathway Commons

FAM117B has its expression controlled by E4F1; HNF1A; MAX; MYC; PAX4; SOX5; SP1; TCF3; ZEB1.